abnormal hyaline cartilage morphology
Mus musculus, Mouse Genome Informatics, Mammalian Phenotype annotations of single-gene genotypes

any structural anomaly of the bluish-white, glassy, translucent nonvascular, resilient, flexible connective tissue; found primarily in articular cartilage, costal cartilages, the nasal septum, the larynx, and the trachea

Identifier: MP:0006429
Parent terms: is a abnormal cartilage morphology
Child terms with annotated genes: abnormal articular cartilage morphology (14); abnormal nasal cartilage morphology (26)

Genes whose perturbation gives this phenotype (7):
- Fgfr3 (fibroblast growth factor receptor 3): Fgfr3<tm1.1Iwa>/Fgfr3<+> PMID:11406607
- Hoxc10 (homeobox C10): Hoxc10<tm1Emca>/Hoxc10<tm1Emca> PMID:19623272
- Pth1r (parathyroid hormone 1 receptor): Pth1r<tm1Hmk>/Pth1r<tm1Hmk> PMID:8662561
- Col11a1 (collagen, type XI, alpha 1): Col11a1<cho>/Col11a1<cho> PMID:4100752
- Flnb (filamin, beta): Flnb<Gt(BGB085)Byg>/Flnb<Gt(BGB085)Byg> PMID:17360453
- Cav1 (caveolin 1, caveolae protein): Cav1<tm1Mls>/Cav1<tm1Mls> PMID:16995819
- Nid2 (nidogen 2): Nid2<Gt(GST011)Byg>/Nid2<Gt(GST011)Byg> PMID:26683663

Further genes annotated to more specific terms (40):
Hgd Satb2 Fgfr2 Dlx5 Fmod Tcof1 Pax6 Alx1 Gli3 Bmp7 Col11a2 Mmp2 Vax1 Col9a1 Col2a1 Mbtps2 Otx2 Ctnnb1 Gsc Gas1 Edil3 Gusb Pax7 Pcsk6 Prg4
Dlx6 Ccn2 Arsb Tmem107 Foxc1 Cdon Gdf6 Chuk Hhat Smad3 Gdf5 Ror2 pn Csgalnact1 Pkdcc
